# Lipid Metabolism

Organism: Homo sapiens
Source: Enrichr library dbGaP
Set type: genes mapped to variants associated with a trait
Resource: http://www.ncbi.nlm.nih.gov/gap

Genes (9):
ABCA1, ADAMTS3, APOA5, APOE, FADS1, MLXIPL, NTAN1, PLTP, POLR1HASP
